Organism: Mus musculus
Source: DoRothEA
Confidence scale: A (highest, curated) to E (lowest, predicted from motifs or co-expression)

Confidence A, negative mode of regulation (3):
- Ccna1 (cyclin A1)
- Macrod1 (mono-ADP ribosylhydrolase 1)
- Muc5ac (mucin 5, subtypes A and C, tracheobronchial/gastric)

Confidence A, positive mode of regulation (35):
Btg2, Casp9, Cdkn1a, Cebpe, Crabp2, Cxcr5, Cyp26a1, Ets1, Gprc5a, Hnf4a, Hoxa1, Hoxa4, Hoxa7, Hoxb4, Hoxd4, Hsd17b2, Icam1, Ier3, Maob, Myc, Nr1i3, Nrip1, Pck1, Plat, Plau,
Prkca, Rarb, Rarg, Rptor, Scd2, Scd4, Sftpb, Thbd, Tnfaip2, Tpo

Transcription factor: Rara (retinoic acid receptor, alpha)
